Gene list: il31ra
Organism: Homo sapiens
Source: Harmonizome dataset GeneRIF Biological Term Annotations
Set type: biological term
Association: gene-biological term associations from literature-supported statements describing functions of genes
Measurement: association by literature curation
interleukin 31 receptor A. The protein encoded by this gene belongs to the type I cytokine receptor family. This receptor, with homology to gp130, is expressed on monocytes, and is involved in IL-31 signaling via activation of STAT-3 and STAT-5. It functions either as a monomer, or as part of a receptor complex with oncostatin M receptor (OSMR). Several alternatively spliced transcript variants encoding different isoforms have been noted for this gene.[provided by RefSeq, Jun 2011] (NCBI Entrez Gene Database, 133396)

Genes (5):
IL31 IL31RA MUC5AC OSMR STAT1
